Organism: Homo sapiens
Source: Enrichr library GWAS Catalog 2025
Set type: genes mapped to variants associated with a trait
Resource: https://www.ebi.ac.uk/gwas

Genes (40):
PRKAR2B GBA3 NEDD4L PLXNA2 NEDD1 FOXG1 AIPL1 TBX4 AEBP2 KLF15 WSCD1 SLC16A9 GRID2 UNC5D TDO2 ELOC ASIC5 SLC39A8 BRINP1 ETS1 KCNU1 BICC1 ITIH4 SERPINA6 DRD5
UBE2W RABL6 SH3PXD2A MRPL57 NMUR2 ATP8B1 CDK17 FAM13C SERPINA1 CADM2 ZNF703 WNK1 ADGRA3 BUD13 ATP2B2

Gene set: MANGANESE LEVELS
